endometriosis
Mus musculus, Alliance of Genome Resources disease annotations

A female reproductive system disease characterized by the growth of endometrial tissue outside the uterine body.

Identifier: DOID:289
Synonyms: ENDO1; endometrioma; endometriomas; endometrioses
Parent terms: is a female reproductive system disease
Child terms with annotated genes: endosalpingiosis (1); endometriosis of pelvic peritoneum (1); endometrial cancer (177); endometriosis of uterus (3)
Evidence codes: IEA electronic annotation; TAS traceable author statement

Associated genes (59):
- Ang (angiogenin, ribonuclease, RNase A family, 5): marker via orthology, IEA based on ANG (Hsa)
- Ang2 (angiogenin, ribonuclease A family, member 2): marker via orthology, IEA based on ANG (Hsa)
- Ang3 (angiogenin, ribonuclease A family, member 3): marker via orthology, IEA based on ANG (Hsa)
- Ang4 (angiogenin, ribonuclease A family, member 4): marker via orthology, IEA based on ANG (Hsa)
- Ang5 (angiogenin, ribonuclease A family, member 5): marker via orthology, IEA based on ANG (Hsa)
- Ang6 (angiogenin, ribonuclease A family, member 6): marker via orthology, IEA based on ANG (Hsa)
- Ar (androgen receptor): implicated via orthology, IEA based on AR (Hsa)
- Bax (BCL2-associated X protein): implicated via orthology, IEA based on Bax (Rno)
- Bcl2 (B cell leukemia/lymphoma 2): implicated via orthology, IEA based on Bcl2 (Rno) | marker via orthology, IEA based on BCL2 (Hsa)
- Bcl2l1 (BCL2-like 1): implicated via orthology, IEA based on Bcl2l1 (Rno)
- Birc5 (baculoviral IAP repeat-containing 5): implicated via orthology, IEA based on Birc5 (Rno)
- Ccl11 (C-C motif chemokine ligand 11): marker via orthology, IEA based on Ccl11 (Rno)
- Ccl12 (C-C motif chemokine ligand 12): marker via orthology, IEA based on CCL2 (Hsa)
- Ccl2 (C-C motif chemokine ligand 2): marker via orthology, IEA based on CCL2 (Hsa)
- Ccl5 (C-C motif chemokine ligand 5): marker via orthology, IEA based on Ccl5 (Rno)
- Cd36 (CD36 molecule): marker via orthology, IEA based on CD36 (Hsa)
- Csf1 (colony stimulating factor 1 (macrophage)): marker via orthology, IEA based on CSF1 (Hsa)
- Ctnnb1 (catenin beta 1): marker via orthology, IEA based on CTNNB1 (Hsa)
- Cyp19a1 (cytochrome P450, family 19, subfamily a, polypeptide 1): marker via orthology, IEA based on CYP19A1 (Hsa) | implicated via orthology, IEA based on Cyp19a1 (Rno)
- Cyp1a1 (cytochrome P450, family 1, subfamily a, polypeptide 1): marker via orthology, IEA based on CYP1A1 (Hsa)
- Dnmt1 (DNA methyltransferase 1): marker via orthology, IEA based on DNMT1 (Hsa)
- Dnmt3a (DNA methyltransferase 3A): marker via orthology, IEA based on DNMT3A (Hsa)
- Dnmt3b (DNA methyltransferase 3B): marker via orthology, IEA based on DNMT3B (Hsa)
- Ebag9 (estrogen receptor-binding fragment-associated gene 9): marker via orthology, IEA based on EBAG9 (Hsa)
- Egr1 (early growth response 1): marker via orthology, IEA based on Egr1 (Rno)
- Esr1 (estrogen receptor 1 (alpha)): implicated via orthology, IEA based on ESR1 (Hsa)
- Ezh2 (enhancer of zeste 2 polycomb repressive complex 2 subunit): implicated via orthology, IEA based on Ezh2 (Rno)
- Fgfr2 (fibroblast growth factor receptor 2): marker via orthology, IEA based on FGFR2 (Hsa)
- Foxp3 (forkhead box P3): marker via orthology, IEA based on FOXP3 (Hsa)
- Gc (vitamin D binding protein): marker via orthology, IEA based on GC (Hsa)
- Ghrh (growth hormone releasing hormone): marker via orthology, IEA based on GHRH (Hsa)
- H2-Eb1 (histocompatibility 2, class II antigen E beta): implicated via orthology, IEA based on HLA-DRB1 (Hsa)
- H2-Eb2 (histocompatibility 2, class II antigen E beta2): implicated via orthology, IEA based on HLA-DRB1 (Hsa)
- Hdac2 (histone deacetylase 2): marker via orthology, IEA based on Hdac2 (Rno)
- Hdac3 (histone deacetylase 3): implicated, TAS (Hdac3<tm1.1Eno>) PMID:30626716
- Ifng (interferon gamma): marker via orthology, IEA based on IFNG (Hsa)
- Il10 (interleukin 10): implicated via orthology, IEA based on Il10 (Rno)
- Kdr (kinase insert domain protein receptor): marker via orthology, IEA based on Kdr (Rno)
- Kras (Kras proto-oncogene, GTPase): implicated, TAS (Kras<tm4Tyj>) PMID:15619626
- Lyn (Lyn proto-oncogene, Src family tyrosine kinase): marker via orthology, IEA based on Lyn (Rno)
- Mdk (midkine): marker via orthology, IEA based on MDK (Hsa)
- Mmp2 (matrix metallopeptidase 2): marker via orthology, IEA based on Mmp2 (Rno)
- Mmp9 (matrix metallopeptidase 9): marker via orthology, IEA based on Mmp9 (Rno)
- Nfkbia (nuclear factor of kappa light polypeptide gene enhancer in B cells inhibitor, alpha): marker via orthology, IEA based on Nfkbia (Rno)
- Pgr (progesterone receptor): implicated via orthology, IEA based on PGR (Hsa) | marker via orthology, IEA based on Pgr (Rno)
- Plk1 (polo like kinase 1): marker via orthology, IEA based on PLK1 (Hsa)
- Ptges (prostaglandin E synthase): marker via orthology, IEA based on PTGES (Hsa)
- Ptgs2 (prostaglandin-endoperoxide synthase 2): implicated via orthology, IEA based on Ptgs2 (Rno)
- Ptk2 (PTK2 protein tyrosine kinase 2): marker via orthology, IEA based on PTK2 (Hsa)
- Ptpn22 (protein tyrosine phosphatase, non-receptor type 22 (lymphoid)): implicated via orthology, IEA based on PTPN22 (Hsa)
- Runx1 (runt related transcription factor 1): marker via orthology, IEA based on Runx1 (Rno)
- Sell (selectin, lymphocyte): marker via orthology, IEA based on Sell (Rno)
- Serpinf1 (serine (or cysteine) peptidase inhibitor, clade F, member 1): marker via orthology, IEA based on Serpinf1 (Rno) | implicated via orthology, IEA based on SERPINF1 (Hsa)
- Spink1 (serine peptidase inhibitor, Kazal type 1): marker via orthology, IEA based on SPINK1 (Hsa)
- Tnf (tumor necrosis factor): implicated via orthology, IEA based on Tnf (Rno)
- Tnfrsf1b (tumor necrosis factor receptor superfamily, member 1b): implicated via orthology, IEA based on TNFRSF1B (Hsa)
- Vav1 (vav guanine nucleotide exchange factor 1): marker via orthology, IEA based on Vav1 (Rno)
- Vegfa (vascular endothelial growth factor A): marker via orthology, IEA based on Vegfa (Rno)
- Vip (vasoactive intestinal polypeptide): marker via orthology, IEA based on VIP (Hsa)

Further genes annotated to more specific terms (150):
- Cdkn2a (cyclin dependent kinase inhibitor 2A)
- Erbb2 (erb-b2 receptor tyrosine kinase 2)
- Runx3 (runt related transcription factor 3)
- Daxx (Fas death domain-associated protein)
- Timp2 (tissue inhibitor of metalloproteinase 2)
- Notch4 (notch 4)
- Spp1 (secreted phosphoprotein 1)
- Cdkn1b (cyclin dependent kinase inhibitor 1B)
- Msh3 (mutS homolog 3)
- Tgfbr3 (transforming growth factor, beta receptor III)
- Brca2 (breast cancer 2, early onset)
- Grb2 (growth factor receptor bound protein 2)
- Gpx3 (glutathione peroxidase 3)
- Inhba (inhibin beta-A)
- Tes (testin LIM domain protein)
- Cyp1a2 (cytochrome P450, family 1, subfamily a, polypeptide 2)
- Bag1 (BCL2-associated athanogene 1)
- Tymp (thymidine phosphorylase)
- Ccnb1 (cyclin B1)
- Inha (inhibin alpha)
- Atp7b (ATPase, copper transporting, beta polypeptide)
- Angpt2 (angiopoietin 2)
- Jak1 (Janus kinase 1)
- Tesl1 (testin LIM domain protein like 1)
- Cd55b (CD55 molecule, decay accelerating factor for complement B)
- Bst2 (bone marrow stromal cell antigen 2)
- Sparc (secreted acidic cysteine rich glycoprotein)
- Trp53 (transformation related protein 53)
- Angpt1 (angiopoietin 1)
- Igfbp3 (insulin-like growth factor binding protein 3)
- Chek2 (checkpoint kinase 2)
- Chi3l1 (chitinase 3 like 1)
- Areg (amphiregulin)
- Fgf2 (fibroblast growth factor 2)
- Eno2 (enolase 2, gamma neuronal)
- Jup (junction plakoglobin)
- Ca9 (carbonic anhydrase 9)
- Axin2 (axin 2)
- Notch1 (notch 1)
- Afp (alpha fetoprotein)
- Akt2 (Akt serine/threonine kinase 2)
- Cdk2 (cyclin dependent kinase 2)
- Wif1 (Wnt inhibitory factor 1)
- Atr (ataxia telangiectasia and Rad3 related)
- Eftud2 (elongation factor Tu GTP binding domain containing 2)
- Gsk3b (glycogen synthase kinase 3 beta)
- Socs2 (suppressor of cytokine signaling 2)
- Egfr (epidermal growth factor receptor)
- Kiss1 (KiSS-1 metastasis-suppressor)
- Smad3 (SMAD family member 3)
- Tnfrsf1a (tumor necrosis factor receptor superfamily, member 1a)
- Pgm1 (phosphoglucomutase 1)
- Cdh13 (cadherin 13)
- Lnpep (leucyl/cystinyl aminopeptidase)
- Sult1a1 (sulfotransferase family 1A, phenol-preferring, member 1)
- Ncor2 (nuclear receptor co-repressor 2)
- Rassf1 (Ras association (RalGDS/AF-6) domain family member 1)
- Smad2 (SMAD family member 2)
- Apex1 (apurinic/apyrimidinic endonuclease 1)
- Mmp7 (matrix metallopeptidase 7)
- Pik3r1 (phosphoinositide-3-kinase regulatory subunit 1)
- Shbg (sex hormone binding globulin)
- Pdcd10 (programmed cell death 10)
- Fgf1 (fibroblast growth factor 1)
- Erbb3 (erb-b2 receptor tyrosine kinase 3)
- Timp4 (tissue inhibitor of metalloproteinase 4)
- Sfn (stratifin)
- Mlh3 (mutL homolog 3)
- Nos3 (nitric oxide synthase 3, endothelial cell)
- Errfi1 (ERBB receptor feedback inhibitor 1)
- Mir152 (microRNA 152)
- Timp1 (tissue inhibitor of metalloproteinase 1)
- Cd59a (CD59a antigen)
- Pole (polymerase (DNA directed), epsilon)
- Cd9 (CD9 antigen)
- Arid1a (AT-rich interaction domain 1A)
- Sult1e1 (sulfotransferase family 1E, member 1)
- Bsg (basigin)
- Mre11a (MRE11A homolog A, double strand break repair nuclease)
- Cd68 (CD68 antigen)
- Ugt1a1 (UDP glucuronosyltransferase 1 family, polypeptide A1)
- Mcph1 (microcephaly, primary autosomal recessive 1)
- Smad7 (SMAD family member 7)
- Fgf7 (fibroblast growth factor 7)
- Cdc25c (cell division cycle 25C)
- Erap1 (endoplasmic reticulum aminopeptidase 1)
- Bad (BCL2-associated agonist of cell death)
- Mmp8 (matrix metallopeptidase 8)
- Braf (B-Raf proto-oncogene, serine/threonine kinase)
- Pik3cd (phosphatidylinositol-4,5-bisphosphate 3-kinase catalytic subunit delta)
- Ncoa1 (nuclear receptor coactivator 1)
- Cdc25b (cell division cycle 25B)
- Tsg101 (tumor susceptibility gene 101)
- Mei1 (meiotic double-stranded break formation protein 1)
- Ccne1 (cyclin E1)
- Nlrp2 (NLR family, pyrin domain containing 2)
- Ptgs1 (prostaglandin-endoperoxide synthase 1)
- Cdkn2b (cyclin dependent kinase inhibitor 2B)
- Hras (Hras proto-oncogene, GTPase)
- Msh2 (mutS homolog 2)
- Rnf43 (ring finger protein 43)
- Mapk1 (mitogen-activated protein kinase 1)
- Egf (epidermal growth factor)
- Aurkb (aurora kinase B)
- H19 (H19, imprinted maternally expressed transcript)
- Stk11 (serine/threonine kinase 11)
- St14 (suppression of tumorigenicity 14 (colon carcinoma))
- Mcm4 (minichromosome maintenance complex component 4)
- Pik3cb (phosphatidylinositol-4,5-bisphosphate 3-kinase catalytic subunit beta)
- Apc (APC, WNT signaling pathway regulator)
- Irf1 (interferon regulatory factor 1)
- Nkx2-1 (NK2 homeobox 1)
- Khdc3 (KH domain containing 3, subcortical maternal complex member)
- Smad4 (SMAD family member 4)
- Mlh1 (mutL homolog 1)
- Erbb4 (erb-b2 receptor tyrosine kinase 4)
- Bmp4 (bone morphogenetic protein 4)
- Msh6 (mutS homolog 6)
- Pten (phosphatase and tensin homolog)
- Foxo3 (forkhead box O3)
- Htra2 (HtrA serine peptidase 2)
- Sf3b1 (splicing factor 3b, subunit 1)
- Cdh1 (cadherin 1)
- Cga (glycoprotein hormones, alpha subunit)
- Bet1l (Bet1 golgi vesicular membrane trafficking protein like)
- Pold1 (polymerase (DNA directed), delta 1, catalytic subunit)
- Rrm2 (ribonucleotide reductase M2)
- Wt1 (WT1 transcription factor)
- Cd55 (CD55 molecule, decay accelerating factor for complement)
- Rad21 (RAD21 cohesin complex component)
- Hoxb13 (homeobox B13)
- Top6bl (TOP6B like initiator of meiotic double strand breaks)
- Tff1 (trefoil factor 1)
- Pdgfrb (platelet derived growth factor receptor, beta polypeptide)
- Pdgfra (platelet derived growth factor receptor, alpha polypeptide)
- Wnt2 (WNT family member 2)
- Lta (lymphotoxin A)
- Atm (ataxia telangiectasia mutated)
- Aurka (aurora kinase A)
- Cd82 (CD82 antigen)
- Wnt5a (WNT family member 5A)
- Mapk3 (mitogen-activated protein kinase 3)
- Cd59b (CD59b antigen)
- Kit (Kit proto-oncogene receptor tyrosine kinase)
- Adrb3 (adrenergic receptor, beta 3)
- Prkca (protein kinase C, alpha)
- Spag9 (sperm associated antigen 9)
- Jun (Jun proto-oncogene, AP-1 transcription factor subunit)
- Comt (catechol-O-methyltransferase)
- Wnt4 (WNT family member 4)
